Organism: Danio rerio
Source: Gene Ontology annotations
Aspect: molecular function
Evidence codes: IBA biological aspect of ancestor; ISS sequence or structural similarity

Genes annotated directly (5):
- ngb (neuroglobin): enables, IBA
- hbba2 (hemoglobin, beta adult 2): enables, IBA
- hbae5 (hemoglobin, alpha embryonic 5): enables, IBA
- mb (myoglobin): enables, ISS; IBA
- hbba1 (hemoglobin, beta adult 1): enables, ISS; IBA

GO term: oxygen carrier activity
Binding to oxygen and delivering it to an acceptor molecule or a specific location.
Identifier: GO:0005344
Parent terms: is a molecular carrier activity
